epidermal cell
Drosophila melanogaster, FlyBase phenotype annotations (phenotypic class, or the anatomical structure affected)

Any epithelial cell (FBbt:00000124) that is part of some epidermis (FBbt:00004993).

Identifier: FBbt:00007325
Parent terms: is a epithelial cell; part of epidermis
Child terms with annotated genes: tendon cell (15); embryonic leading edge cell (37); eo sensory organ accessory cell (61); adult epidermal cell (1); embryonic/larval epidermal cell (1)

Genes whose perturbation gives this phenotype (12):
- ct (cut): ct<C145> PMID:19567473
- dsl (diskless): dsl<g30> (larval stage) PMID:6813163; dsl<e20> (larval stage) PMID:6813163; dsl<k43> (larval stage) PMID:6813163; 1 more
- Exo84 (Exocyst 84): Exo84<Z4840> PMID:19567473
- jub (Ajuba LIM protein): jub<54> (embryonic stage) PMID:30006462
- osy (oskyddad): osy<ΔMiM18> (first instar larval stage) PMID:31929524
- pck (pickel): pck<attP> (embryonic stage) PMID:32361005
- pim (pimples): pim<IL> PMID:15671062
- Tb (Tubby): Tb<1> (larval stage) PMID:33292106
- TwdlL (TweedleL): TwdlL<93> (larval stage) PMID:33292106
- vari (varicose): vari<03953b> (embryonic stage) PMID:32361005
- wrm1 (wurmchen 1): wrm1<E> (embryonic stage) PMID:32361005; wrm1<A> (embryonic stage) PMID:32361005
- yrt (yurt): yrt<75> (embryonic stage) PMID:30082297

Further genes annotated to more specific terms (108):
- Abl (Abl tyrosine kinase)
- Act88F (Actin 88F)
- amos (absent MD neurons and olfactory sensilla)
- AP-1mu (Adaptor Protein complex 1, mu subunit)
- AP-2alpha (Adaptor Protein complex 2, alpha subunit)
- arm (armadillo)
- Arpc1 (Actin-related protein 2/3 complex, subunit 1)
- aurA (aurora A)
- baz (bazooka)
- bora (aurora borealis)
- br (broad)
- cact (cactus)
- cbt (cabut)
- Ced-12 (Ced-12)
- CG32121 (uncharacterized protein)
- chic (chickadee)
- chn (charlatan)
- ck (crinkled)
- Cka (Connector of kinase to AP-1)
- cno (canoe)
- corto (corto)
- Cse1 (Chromosome segregation 1)
- CSN4 (COP9 signalosome subunit 4)
- CSN5 (COP9 signalosome subunit 5)
- CtBP (C-terminal Binding Protein)
- Cul3 (Cullin 3)
- cv-c (crossveinless c)
- Cyp303a1 (Cytochrome P450 303a1)
- Dark (Death-associated APAF1-related killer)
- Delta (delta)
- dia (diaphanous)
- dlg1 (discs large 1)
- Dok (Downstream of kinase)
- dsh (dishevelled)
- dx (deltex)
- ed (echinoid)
- ena (enabled)
- fand (fandango)
- FER (FER tyrosine kinase)
- form3 (formin 3)
- fz (frizzled)
- Galphao (G protein alpha subunit o)
- Girdin (girdin)
- H (Hairless)
- ham (hamlet)
- hep (hemipterous)
- how (held out wings)
- insv (insensitive)
- jar (jaguar)
- Kap-alpha3 (karyopherin alpha3)
- l(2)gd1 (lethal (2) giant discs 1)
- l(2)gl (lethal (2) giant larvae)
- LamC (Lamin C)
- mam (mastermind)
- mbl (muscleblind)
- Mbs (Myosin binding subunit)
- mir-9a (mir-9a stem loop)
- mmy (mummy)
- msi (musashi)
- mys (myospheroid)
- N (Notch)
- neur (neuralized)
- Nmt (N-myristoyl transferase)
- numb (numb)
- Oseg1 (Outer segment 1)
- Oseg2 (Outer segment 2)
- Osi23 (Osiris 23)
- p120ctn (p120 catenin)
- phyl (phyllopod)
- Pi3K92E (Phosphatidylinositol 3-kinase 92E)
- POSH (Plenty of SH3s)
- pros (prospero)
- Prosbeta2 (Proteasome beta2 subunit)
- Prosbeta6 (Proteasome beta6 subunit)
- puc (puckered)
- pyd (polychaetoid)
- qsm (quasimodo)
- Rab11 (Rab11)
- Rala (Ras-like protein A)
- rhea (rhea)
- Rho1 (Rho1)
- sc (scute)
- sca (scabrous)
- scw (screw)
- Sec15 (Secretory 15)
- Sec61alpha (Sec61 alpha subunit)
- sens (senseless)
- seq (sequoia)
- shi (shibire)
- shot (short stop)
- sina (seven in absentia)
- slpr (slipper)
- Sox15 (Sox box protein 15)
- spdo (sanpodo)
- Src42A (Src oncogene at 42A)
- stg (string)
- Su(H) (Suppressor of Hairless)
- Su(Tpl) (Suppressor of Triplolethal)
- sv (shaven)
- temp (tempura)
- tld (tolloid)
- Tsc1 (Tsc1)
- Tsp (Thrombospondin)
- ttk (tramtrack)
- tws (twins)
- vvl (ventral veins lacking)
- wg (wingless)
- zip (zipper)
